# autosomal dominant childhood-onset proximal spinal muscular atrophy without contractures

Organism: Homo sapiens
Source: GenCC gene-disease validity submissions

Genes (1):
- DYNC1H1 (dynein cytoplasmic 1 heavy chain 1): strong (autosomal dominant, Genomics England PanelApp); supportive (autosomal dominant, Orphanet) PMID:22459677; definitive (autosomal dominant, G2P) PMID:22459677 PMID:22847149

Identifier: MONDO:0008026
